microRNA set: vascular associated smooth muscle cell differentiation (GO:0035886)
Species: Mus musculus
Database: miEAA, GO Annotations indirect mature

microRNAs (81):
mmu-miR-105, mmu-miR-10a-5p, mmu-miR-10b-5p, mmu-miR-1187, mmu-miR-1198-5p, mmu-miR-1199-5p, mmu-miR-1258-5p, mmu-miR-125a-3p, mmu-miR-133a-3p, mmu-miR-141-3p, mmu-miR-15a-5p, mmu-miR-181a-5p, mmu-miR-190a-5p, mmu-miR-199a-3p, mmu-miR-199b-3p, mmu-miR-1a-3p, mmu-miR-200a-3p, mmu-miR-26a-5p, mmu-miR-291a-3p, mmu-miR-294-3p, mmu-miR-295-3p, mmu-miR-297a-5p, mmu-miR-297b-5p, mmu-miR-297c-5p, mmu-miR-298-5p,
mmu-miR-301b-3p, mmu-miR-302a-3p, mmu-miR-302b-3p, mmu-miR-302d-3p, mmu-miR-3069-3p, mmu-miR-3074-5p, mmu-miR-3093-3p, mmu-miR-3095-3p, mmu-miR-30a-5p, mmu-miR-30b-5p, mmu-miR-30c-5p, mmu-miR-30d-5p, mmu-miR-30e-5p, mmu-miR-329-3p, mmu-miR-339-5p, mmu-miR-340-5p, mmu-miR-342-3p, mmu-miR-3572-3p, mmu-miR-362-3p, mmu-miR-363-5p, mmu-miR-370-3p, mmu-miR-377-3p, mmu-miR-384-5p, mmu-miR-425-5p, mmu-miR-431-5p,
mmu-miR-466a-5p, mmu-miR-466d-5p, mmu-miR-466e-5p, mmu-miR-466f-3p, mmu-miR-466i-3p, mmu-miR-466i-5p, mmu-miR-466k, mmu-miR-466l-5p, mmu-miR-466p-5p, mmu-miR-466q, mmu-miR-467f, mmu-miR-5101, mmu-miR-511-3p, mmu-miR-541-5p, mmu-miR-5626-3p, mmu-miR-665-3p, mmu-miR-669c-3p, mmu-miR-669d-5p, mmu-miR-669e-5p, mmu-miR-672-3p, mmu-miR-686, mmu-miR-694, mmu-miR-6998-3p, mmu-miR-7018-5p, mmu-miR-7025-5p,
mmu-miR-706, mmu-miR-709, mmu-miR-7220-5p, mmu-miR-741-3p, mmu-miR-758-3p, mmu-miR-876-5p
